Organism: Xenopus laevis
Source: Gene Ontology annotations
Aspect: biological process
Evidence codes: ISS sequence or structural similarity

Genes annotated directly (1):
- psme4.L (proteasome activator subunit 4 L homeolog): acts upstream of or within, ISS

GO term: proteasomal ubiquitin-independent protein catabolic process
The chemical reactions and pathways resulting in the breakdown of a protein or peptide by hydrolysis of its peptide bonds that is mediated by the proteasome but do not involve ubiquitin.
Identifier: GO:0010499
Parent terms: is a proteasomal protein catabolic process
